Organism: Homo sapiens
Source: DisGeNET, curated associations
Class: Neoplastic Process

Associated genes (4):
- CCND1 (cyclin D1): score 0.30; CTD; 1 papers
- CTNNB1 (catenin beta 1): score 0.30; CTD; 1 papers
- KRAS (KRas proto-oncogene, GTPase): score 0.30; CTD; 1 papers
- KRT20 (keratin 20): score 0.30; CTD; 1 papers

Disease: Malignant neoplasm of cecum
UMLS: C0153437
